GO term: RNA uridylyltransferase activity
Species: Arabidopsis thaliana
Database: Gene Ontology annotations
Description: Catalysis of the reaction: UTP + RNA(n) = diphosphate + RNA(n+1).
Identifier: GO:0050265
Synonyms: poly(U) polymerase activity; polynucleotide uridylyltransferase activity; UTP:RNA uridylyltransferase activity
Parent terms: is a uridylyltransferase activity; is a catalytic activity, acting on RNA
Aspect: molecular function
Evidence codes: EXP inferred from experiment; IBA biological aspect of ancestor; IDA direct assay; IEA electronic annotation

Genes annotated directly (3):
- AT3G45760 (Nucleotidyltransferase family protein): enables, IBA
- HESO1 (Nucleotidyltransferase family protein): enables, EXP PMID:22464194; IDA PMID:25928405; IEA; IBA
- AT2G45620 (Nucleotidyltransferase family protein): enables, EXP PMID:23748567; IDA PMID:25928405; IEA; IBA
